# thermotaxis

Organism: Drosophila melanogaster
Source: Gene Ontology annotations
Aspect: biological process
Evidence codes: IDA direct assay; IEA electronic annotation; IMP mutant phenotype

The directed movement of a motile cell or organism in response to a temperature gradient. Movement may be towards either a higher or lower temperature.

Genes annotated directly (18):
- Hdc (Histidine decarboxylase): involved in, IMP PMID:16822982
- rdgA (retinal degeneration A): involved in, IDA PMID:18660806; IEA
- TrpA1 (Transient receptor potential cation channel A1): involved in, IMP PMID:15681611; IMP PMID:18660806; IMP PMID:21393546
- laza (lazaro): involved in, IDA PMID:18660806
- iav (inactive): involved in, IMP PMID:20685989
- HisCl1 (Histamine-gated chloride channel subunit 1): involved in, IMP PMID:16822982
- Cds (CDP-diacylglycerol synthase): involved in, IDA PMID:18660806
- Ddc (Dopa decarboxylase): involved in, IMP PMID:21455291
- Galphaq (G protein alpha subunit q): involved in, IDA PMID:18660806; IMP PMID:21393546
- rdgC (retinal degeneration C): involved in, IDA PMID:18660806
- ort (ora transientless): involved in, IMP PMID:16822982
- santa-maria (scavenger receptor acting in neural tissue and majority of rhodopsin is absent): involved in, IMP PMID:21393546
- Dop1R1 (Dopamine 1-like receptor 1): involved in, IMP PMID:21455291
- norpA (no receptor potential A): involved in, IMP PMID:21393546
- ple (pale): involved in, IMP PMID:21455291
- Rh6 (Rhodopsin 6): involved in, IMP PMID:27705783
- Rh5 (Rhodopsin 5): involved in, IMP PMID:27705783
- ninaE (neither inactivation nor afterpotential E): involved in, IMP PMID:21393546; IMP PMID:27705783

Shown not to apply (2):
- Trpm (Transient receptor potential cation channel, subfamily M): involved in, IMP PMID:15681611
- pain (painless): involved in, IMP PMID:15681611

Identifier: GO:0043052
Synonyms: taxis in response to temperature stimulus
Parent terms: is a response to temperature stimulus; is a taxis
